Disease: Axenfeld-Rieger syndrome
Species: Xenopus laevis
Database: Alliance of Genome Resources disease annotations
Description: An eye disease characterized by anterior segment ocular dysgenesis in addition to systemic abnormalities such as dental, cardiac, craniofacial, and abdominal wall defects.
Identifier: DOID:14686
Synonyms: Axenfeld anomaly; Axenfeld-Rieger anomaly; Axenfeld-Rieger anomaly with or without cardiac defects and/or sensorineural hearing loss; Axenfeld syndrome; iridogoniodysgenesis with somatic anomalies; RGS - Rieger syndrome
Parent terms: is a autosomal dominant disease; is a syndrome; is a Eye Abnormalities
Child terms with annotated genes: Axenfeld-Rieger syndrome type 1 (2); Axenfeld-Rieger syndrome type 3 (2)
Evidence codes: IEA electronic annotation

Associated genes (4):
- foxc1.L (forkhead box C1 L homeolog): implicated via orthology, IEA based on FOXC1 (Hsa)
- foxc1.S (forkhead box C1 S homeolog): implicated via orthology, IEA based on FOXC1 (Hsa)
- pitx2.L (paired like homeodomain 2 L homeolog): implicated via orthology, IEA based on PITX2 (Hsa)
- pitx2.S (paired like homeodomain 2 S homeolog): implicated via orthology, IEA based on PITX2 (Hsa)
